Set: 18310659-TableS2
Species: Homo sapiens
Database: Harmonizome dataset GeneSigDB Published Gene Signatures
Study: PMID:18310659
Link: http://genesigdb.org/genesigdb/signaturedetail.jsp?signatureId=18310659-TableS2
Set type: PubMedID
Association: gene-PubMedID associations by PubMedID of publication reporting gene signature
Measurement: association by data aggregation

Genes (62):
ADAMTS2, ADAMTS5, ATP1A2, BAG3, BIRC3, CA2, CARD9, CCL20, CD40LG, CD74, CDKL3, CHRNE, CXCL10, CXCL2, CXCL3, CXCL5, CXCL8, CYP17A1, CYP27A1, DEFB4A, DIRAS3, DNAJB1, DNAJB4, DPYSL4, ECM2,
EDN1, GCKR, HLA-DQA1, HLA-DRA, HSPA1A, HSPA1B, HSPH1, IL17B, JPH3, KCNAB1, KLRB1, KLRF1, LCN2, LGALS14, LIN7A, LTB, MAGEA8, MAP2K5, MAP2K7, MTHFR, NECTIN1, NRTN, PECR, PRL, RGS2,
RHAG, RRAD, SERPINH1, SLIT3, STATH, STON1, SULT2A1, TECTA, TFEC, TNFAIP3, UBD, ZFY
